GO term: lysophospholipid:sodium symporter activity
Species: Xenopus tropicalis
Database: Gene Ontology annotations
Description: Enables the directed movement of lysophospholipids from one side of a membrane to the other. A lysophospholipid is a phospholipid that lacks one of its fatty acyl chains; it is an intermediate formed during digestion of dietary and biliary phospholipids.
Identifier: GO:0051978
Parent terms: is a solute:sodium symporter activity; is a organophosphate ester transmembrane transporter activity; is a lipid transmembrane transporter activity; is a carbohydrate derivative transmembrane transporter activity
Aspect: molecular function
Evidence codes: IBA biological aspect of ancestor; ISS sequence or structural similarity

Genes annotated directly (1):
- mfsd2a (major facilitator superfamily domain containing 2A): enables, ISS; IBA
